# vestibular reflex

Organism: Bos taurus
Source: Gene Ontology annotations
Aspect: biological process
Evidence codes: IBA biological aspect of ancestor

A reflex process in which a response to an angular or linear acceleration stimulus begins with an afferent nerve impulse from a receptor in the inner ear and ends with the compensatory action of eye muscles. Signaling never reaches a level of consciousness.

Genes annotated directly (1):
- TMC2 (transmembrane channel like 2): involved in, IBA

Identifier: GO:0060005
Parent terms: is a reflex
